Organism: Mus musculus
Source: Mouse Genome Informatics, Mammalian Phenotype annotations of single-gene genotypes

Genes whose perturbation gives this phenotype (4):
- Ndn (necdin, MAGE family member): Ndn<tm2Stw>/Ndn<+> PMID:12629158
- Pbx3 (pre B cell leukemia homeobox 3): Pbx3<tm1Mlc>/Pbx3<tm1Mlc> PMID:15466398
- Phox2b (paired-like homeobox 2b): Phox2b<tm2Jbr>/Phox2b<+> PMID:18198276
- Slc5a3 (solute carrier family 5 (inositol transporters), member 3): Slc5a3<tm1Gtb>/Slc5a3<tm1Gtb> PMID:12582158

Phenotype: hypoventilation
a state in which there is a reduced amount of air entering the pulmonary alveoli (decreased alveolar ventilation), which causes an increase in arterial carbon dioxide level
Identifier: MP:0002321
Synonyms: decreased alveolar ventilation
Parent terms: is a decreased pulmonary ventilation
